Organism: Homo sapiens
Source: ChEA3 tissue library, osteoblast
Content: genes co-expressed with the factor in samples of this tissue

Co-expressed genes (300):
RPSAP48, NPM1P40, NPM1P23, LILRB5, RPL13AP3, ETHE1, KISS1, RP11-325O24.5, ZNF536, RP11-122G18.7, PLCXD3, RPL13AP2, NPPC, ALDOAP1, POTEJ, RP11-67P15.1, CLMB, SINHCAFP3, MT1E, RP4-612B15.2, HEPACAM, CTD-2073O6.1, RPSAP53, PSMC1P2, LCMT2,
PRLR, CTD-2192J16.22, HOMER3, RP4-765C7.2, PHF5AP1, RPS7P14, RP11-46D6.4, RCC2P5, ANP32AP1, OR1A2, RP11-159J3.1, CAVIN3, KLF7P1, DMRT2, WTAPP1, RP11-259P15.1, PSG8, PSG7, XDH, SNRPEP2, MT1B, RP11-831H9.11, PSG2, RPSAP74, RP11-45H22.1,
LTO1, NRBF2P1, AC007365.4, CCDC85B, RPL12P26, RP11-618N24.1, PSG5, NOP56P1, LCE2A, PSG6, PROB1, RP11-158N24.1, RP11-134F2.7, DLL4, MTCO1P2, EXOSC3P1, GOT2P3, RP11-461G12.2, PYCARD, AC016739.2, RPS10P2, MRPS36P1, GATA2, MT1X, CTD-2013N17.1,
PSG10P, RPL39P5, ATP5F1EP2, RP11-321N4.5, PPP1R35, RP11-346C16.4, SNRPGP2, GPM6A, CTA-351J1.1, RPSAP63, STK24P1, RPL23AP97, RP11-36C20.1, RPL7P15, PSG11, CTD-3214H19.4, RP11-383G10.3, SSTR1, RP11-564A8.4, KRT8P18, RP1-203P18.1, REN, RPL7AP60, RPL5P24, AC104534.3,
LSM7, MT1M, HNRNPA1P69, TAGLN3, SDF2L1, RP11-424C20.2, RP11-805F19.4, MDK, AC009065.1, TERT, GLRXP3, DNLZ, LGMNP1, RSPO4, CATSPER2P1, FAM167A, MMP1, EEF1A1P1, METRN, FGF23, EIF4A1P4, PPP4C, HMGA1P1, AC096579.13, RPL26P3,
RPS15P5, TMEM252, HNRNPA1P26, GOT2P2, CARD19, FYB1, RP11-302M6.4, SPHKAP, RP11-815N9.2, GNG11, RPL13P2, ATF4P4, MTLN, KRT19P1, RP11-169K16.8, AKR1B1P7, CTD-2410N18.5, RP11-244F12.1, LRRC38, C17orf67, EIF4EP3, FRMD3, HSP90AA6P, GS1-21A4.2, AC007919.18,
OR1L3, ADCK5, AC139143.2, RAB4B-EGLN2, GNB1L, RP11-451F20.1, ATP5PDP1, ADRA1D, RP11-466J24.1, SLC25A5P1, DBF4P1, PTRH1, CLDND2, EEF1A1P8, DYNLL1P6, RP11-262M14.2, RP11-345J13.1, DNAJA1P2, PSPC1P2, C2orf69P2, CHCHD3P2, HSPD1P15, KB-1090H4.2, CYCSP39, RP11-343H5.4,
CRISP3, MTND1P35, MGMT, RP1-313L4.4, TRAT1, MAP1LC3B2, RAD51L3-RFFL, ABHD17AP9, AVP, CASP3P1, CBX1P4, CTD-2533G20.1, MIMS3P, HNRNPA1P2, HNRNPCL4, LCE2B, NDUFB11P1, OR10G5P, PRR13P4, RP1-232L24.2, RP11-170N16.1, RP11-434D2.11, RP11-583F24.6, RP11-598O12.1, RP5-984P4.1,
RPL12P48, RPL21P47, RPL30P10, RPL35AP15, RPS26P56, SAPCD2P2, TMEM161BP1, TRBV11-3, ZNF92P2, LINC00265-3P, RP3-337H4.6, RP11-364L4.1, CPXCR1, HMGB1P42, UCN2, PDLIM1P1, SST, BMPR1AP2, RP11-114H7.1, TFAP2A, CUL1P1, PSG4, RP11-333A23.2, NICOL1, CH17-12M21.1,
NAP1L6P, ID1, NACA3P, AC016712.2, RP11-389O22.5, SLC35F3, ARFRP1, FAM86C2P, IVL, AC018738.2, DOCK2, PKMP1, NDUFS7, C1orf159, HNRNPA1P11, RPS8P10, KYNUP1, RP11-1029M24.1, AL021546.6, GAL, CARD16, UBE2SP2, UBA52P3, AC144530.1, HSPA9P1,
PUSL1, CLEC2B, HMGB1P47, CTD-2545G14.7, ISL1, ZNG1C, CLEC11A, MEMO1P3, RP11-18B16.1, EIF2S2P4, FAM110A, SIRPAP1, PRSS1, ACTBP11, REX1BD, GPR150, MZT2A, RP11-262H14.5, RPS3AP39, RP11-64K7.1, FAM86GP, CTD-2542C24.2, RP11-107F6.4, EEF1A1P9, TRHDE,
CYBA, RP11-134E15.2, CAMK1G, HNRNPA3P1, PRKAR2B, MKRN9P, RPL18AP16, TIMM13, NPM1P11, RP11-983G14.3, CTSL3P, GBP1P1, LSR, IGFLR1, NOP56P3, LIPE, CNN2P1, RPL3P2, METTL27, PSG9, SMARCE1P3, TSGA10IP, RP11-83M16.3, TBX3, RPS26P43

Transcription factor: NEUROD1 (neuronal differentiation 1)
